Organism: Homo sapiens
Source: Enrichr library GO Biological Process 2026
Set type: genes annotated to a Gene Ontology biological process
Resource: http://www.geneontology.org/

Genes (52):
- ARCN1 (archain 1 coat protein complex I subunit delta)
- ARF3 (ARF GTPase 3)
- ARF4 (ARF GTPase 4)
- ARF5 (ARF GTPase 5)
- ATP9A (ATPase phospholipid transporting 9A)
- ATP9B (ATPase phospholipid transporting 9B)
- BICD2 (BICD cargo adaptor 2)
- BNIP1 (BCL2 interacting protein 1)
- COG3 (component of oligomeric golgi complex 3)
- COG4 (component of oligomeric golgi complex 4)
- COG7 (component of oligomeric golgi complex 7)
- COPA (coat protein complex I subunit alpha)
- COPB1 (coat protein complex I subunit beta 1)
- COPB2 (coat protein complex I subunit beta 2)
- COPE (coat protein complex I subunit epsilon)
- COPG1 (coat protein complex I subunit gamma 1)
- COPG2 (coat protein complex I subunit gamma 2)
- COPZ1 (coat protein complex I subunit zeta 1)
- COPZ2 (coat protein complex I subunit zeta 2)
- ERGIC1 (endoplasmic reticulum-golgi intermediate compartment 1)
- ERGIC2 (ERGIC and golgi 2)
- ERGIC3 (ERGIC and golgi 3)
- GBF1 (golgi brefeldin A resistant guanine nucleotide exchange factor 1)
- GOLPH3 (golgi phosphoprotein 3)
- GOLPH3L (golgi phosphoprotein 3 like)
- HTT (huntingtin)
- KDELR1 (KDEL endoplasmic reticulum protein retention receptor 1)
- KDELR2 (KDEL endoplasmic reticulum protein retention receptor 2)
- KDELR3 (KDEL endoplasmic reticulum protein retention receptor 3)
- KIF1C (kinesin family member 1C)
- LMAN2 (lectin, mannose binding 2)
- NBAS (NBAS subunit of NRZ tethering complex)
- PITPNB (phosphatidylinositol transfer protein beta)
- PLPP3 (phospholipid phosphatase 3)
- PSMD14 (proteasome 26S subunit, non-ATPase 14)
- RAB41 (RAB41, member RAS oncogene family)
- RAB6A (RAB6A, member RAS oncogene family)
- RAB6B (RAB6B, member RAS oncogene family)
- RAB6C (RAB6C, member RAS oncogene family)
- RAB6D (RAB6D, member RAS oncogene family)
- RER1 (retention in endoplasmic reticulum sorting receptor 1)
- RINT1 (RAD50 interactor 1)
- SCFD1 (sec1 family domain containing 1)
- SCYL1 (SCY1 like pseudokinase 1)
- STX18 (syntaxin 18)
- STX5 (syntaxin 5)
- TAPBP (TAP binding protein)
- TMED10 (transmembrane p24 trafficking protein 10)
- TMEM115 (transmembrane protein 115)
- USE1 (unconventional SNARE in the ER 1)
- UVRAG (UV radiation resistance associated)
- ZW10 (zw10 kinetochore protein)

Gene list: Retrograde Vesicle-Mediated Transport, Golgi to Endoplasmic Reticulum (GO:0006890)
